# Homocystinuria, Cystathionine beta-Synthase Deficiency

Organism: Homo sapiens
Source: PathWhiz, Enrichment Map gene sets

Genes (2):
- CBS (cystathionine beta-synthase)
- CTH (cystathionine gamma-lyase)

Identifier: PW000491
